Organism: Drosophila melanogaster
Source: Alliance of Genome Resources disease annotations
Evidence codes: IEA electronic annotation

Associated genes (3):
- CG17760 (uncharacterized protein): implicated via orthology, IEA based on GNAQ (Hsa)
- CG30054 (uncharacterized protein): implicated via orthology, IEA based on GNAQ (Hsa)
- Galphaq (G protein alpha subunit q): implicated via orthology, IEA based on GNAQ (Hsa)

Disease: Sturge-Weber syndrome
A vascular disease characterized by intracranial vascular anomaly, leptomeningeal angiomatosis, facial cutaneous vascular malformations, and glaucoma that has material basis in somatic mutation in the GNAQ gene on chromosome 9q21.2.
Identifier: DOID:0111563
Synonyms: angiomatosis oculoorbital-thalamic syndrome; encephalofacial angiomatosis; encephalofacial hemangiomatosis syndrome; encephalotrigeminal angiomatosis; fourth phacomatosis; leptomeningeal angiomatosis
Parent terms: is a hemangioma; is a Neurocutaneous Syndromes; is a Angiomatosis
